GO term: estrogen biosynthetic process
Species: Sus scrofa
Database: Gene Ontology annotations
Description: The chemical reactions and pathways resulting in the formation of estrogens, C18 steroid hormones that can stimulate the development of female sexual characteristics. Also found in plants.
Identifier: GO:0006703
Synonyms: estrogen anabolism; estrogen biosynthesis; estrogen formation; estrogen synthesis; oestrogen biosynthesis; oestrogen biosynthetic process
Parent terms: is a estrogen metabolic process; is a hormone biosynthetic process; is a steroid hormone biosynthetic process
Aspect: biological process
Evidence codes: IBA biological aspect of ancestor; IEA electronic annotation; ISS sequence or structural similarity

Genes annotated directly (1):
- HSD17B8 (hydroxysteroid 17-beta dehydrogenase 8): involved in, IBA; IEA; ISS

Genes annotated directly: involved in, IEA (8):
HSD17B6, CYP19A2, CYP19A1, RDH8, HSD17B7, HSD17B2, LOC403333, HSD17B1
